# Beta cells, Pancreas

Organism: Mus musculus
Source: singleCellBase
Tissue: Pancreas

Markers, PMID 30283141 (6):
- Ins2 (insulin II)
- Pdx1 (pancreatic and duodenal homeobox 1)
- Mafa (MAF bZIP transcription factor A)
- Slc2a2 (solute carrier family 2 (facilitated glucose transporter), member 2)
- Nkx6-1 (NK6 homeobox 1)
- Ins1 (insulin I)

Markers, PMID 30540962 (6):
- Iapp (islet amyloid polypeptide)
- Ins1 (insulin I)
- Ins2 (insulin II)
- Nnat (neuronatin)
- Pdx1 (pancreatic and duodenal homeobox 1)
- Ppp1r1a (protein phosphatase 1, regulatory inhibitor subunit 1A)

Markers, PMID 30737258 (1):
Ins1

Markers, PMID 31412250 (9):
- Cdh1 (cadherin 1)
- Ctrb1 (chymotrypsinogen B1)
- Gcg (glucagon)
- Ins2 (insulin II)
- Neurog3 (neurogenin 3)
- Pdx1 (pancreatic and duodenal homeobox 1)
- Pnliprp1 (pancreatic lipase related protein 1)
- Sox9 (SRY (sex determining region Y)-box 9)
- Sst (somatostatin)

Papers: Single-cell transcriptomics of 20 Mouse organs creates a Tabula Muris | Single-Cell Transcriptome Profiling of Mouse and hESC-Derived Pancreatic Progenitors | Defining multistep cell fate decision pathways during pancreatic development at single-cell resolution | TrxG Complex Catalytic and Non-catalytic Activity Play Distinct Roles in Pancreas Progenitor Specification and Differentiation
